Organism: Homo sapiens
Source: Harmonizome dataset PFOCR Pathway Figure Associations 2023
Set type: pathway

Genes (9):
- TRAF6 (TNF receptor associated factor 6)
- TLR9 (toll like receptor 9)
- TRAF3 (TNF receptor associated factor 3)
- TLR3 (toll like receptor 3)
- IRF3 (interferon regulatory factor 3)
- MYD88 (MYD88 innate immune signal transduction adaptor)
- TLR8 (toll like receptor 8)
- TLR7 (toll like receptor 7)
- IRF7 (interferon regulatory factor 7)

Set: PMC3185810__F1
Interplay between HTLV-1 and the type-I interferon (IFN-I) induction pathway (Pathway Figure Optical Character Recognition, )
Study: PMC3185810
Link: https://pfocr.wikipathways.org/figures/PMC3185810__F1.html
